# PMC3145766-pone.0022856.s007.xlsx-Down-reg-overrep-bp-BINGO-Unnamed 206

Organism: Homo sapiens
Source: Enrichr library Rummagene signatures
Set type: gene sets mined from supplementary tables of open-access papers
Resource: https://rummagene.com/

Labelled down (10):
- ATL2 (atlastin GTPase 2)
- CHSY3 (chondroitin sulfate synthase 3)
- DOCK1 (dedicator of cytokinesis 1)
- KCNMB1 (potassium calcium-activated channel subfamily M regulatory beta subunit 1)
- KHDC4 (KH domain containing 4, pre-mRNA splicing factor)
- PAWR (pro-apoptotic WT1 regulator)
- PDK3 (pyruvate dehydrogenase kinase 3)
- PPIG (peptidylprolyl isomerase G)
- SNRPA (small nuclear ribonucleoprotein polypeptide A)
- ZNF185 (zinc finger protein 185 with LIM domain)

Study: PMC3145766
